Organism: Mus musculus
Source: Mouse Genome Informatics, Mammalian Phenotype annotations of single-gene genotypes

Genes whose perturbation gives this phenotype (25):
- Ph (patch deletion region): Ph<3H>/Ph<+>; Ph/Ph<+> PMID:4392283
- Kitl (kit ligand): Kitl<sl-du>/Kitl<sl-du>; Kitl<Sl-Clo>/Kitl<Sl-Clo>; Kitl<sl-24J>/Kitl<sl-24J>
- Edn3 (endothelin 3): Edn3<tm1Ywa>/Edn3<tm1Ywa> PMID:8001160; Edn3<ls>/Edn3<ls> PMID:14138974; Edn3<tmgc48>/Edn3<tmgc48> PMID:17516928; 1 more
- Sox10 (SRY (sex determining region Y)-box 10): Sox10<Dom>/Sox10<+> PMID:6512238; Sox10<Dal>/Sox10<+>; Sox10<M2J>/Sox10<+>
- Rgsc1843: Rgsc1843/Rgsc1843<+>
- crsp (cryptorchidism with white spotting, deletion region): crsp/crsp PMID:11353515
- skc44: skc44/skc44
- Adamts20 (ADAM metallopeptidase with thrombospondin type 1 motif 20): Adamts20<m9Btlr>/Adamts20<m9Btlr>
- Dock7 (dedicator of cytokinesis 7): Dock7<m>/Dock7<m>
- Wbct: Wbct/Wbct<+>
- Snai2 (snail family zinc finger 2): Snai2<tm2Grid>/Snai2<tm2Grid> PMID:12149208
- Tmgc21: Tmgc21/Tmgc21; Tmgc21/Tmgc21<+>
- fc (flecking): fc/fc PMID:489949
- pbdl: pbdl/pbdl
- Mitf (melanogenesis associated transcription factor): Mitf<Mi-Crc>/Mitf<+>; Mitf<Mi-b>/Mitf<Mi-wh>
- Tas4: Tas4/Tas4<+>
- Kit (Kit proto-oncogene receptor tyrosine kinase): Kit<W>/Kit<+> PMID:17246829; Kit<W-Bs>/Kit<+> PMID:14170406; Kit<Ssm>/Kit<+>; 10 more
- Frem2 (Fras1 related extracellular matrix protein 2): Frem2<my-F11>/Frem2<my-F11> PMID:16087869
- Dwh: Dwh/Dwh<+>
- Tks (radiation induced tail kinks): Tks/Tks<+>
- Pax3 (paired box 3): Pax3<Sp-4H>/Pax3<+>; Pax3<M1Btlr>/Pax3<M1Btlr>; Pax3<m2Btlr>/Pax3<m2Btlr>
- Tmgc19: Tmgc19/Tmgc19<+>; Tmgc19/Tmgc19
- Rw (rump white, inversion): Rw/Rw<+> PMID:5962396
- Nsdhl (NAD(P) dependent steroid dehydrogenase-like): Nsdhl<Str-1Or>/Nsdhl<+> PMID:10369263; Nsdhl<Str-2H>/Nsdhl<+> PMID:10369263
- Ednrb (endothelin receptor type B): Ednrb<WS4>/Ednrb<WS4> PMID:11773966; Ednrb<s>/Ednrb<s> PMID:17246828; Ednrb<s-Btlr>/Ednrb<s-Btlr>; 1 more

Phenotype: variable body spotting
the appearance of patches of white fur at random on the coat
Identifier: MP:0002940
Synonyms: variable white spotting
Parent terms: is a white spotting
